Set: ino80 complex
Organism: Homo sapiens
Source: Harmonizome dataset COMPARTMENTS Curated Protein Localization Evidence Scores
Set type: cellular component
Association: protein-cellular component associations by integrating evidence from manual literature curation
Measurement: association by literature curation
A multisubunit protein complex that contains the Ino80p ATPase; exhibits chromatin remodeling activity and 3' to 5' DNA helicase activity. (Gene Ontology, GO_0031011)

Genes (14):
- INO80 (INO80 complex ATPase subunit)
- INO80C (INO80 complex subunit C)
- INO80B (INO80 complex subunit B)
- INO80E (INO80 complex subunit E)
- TFPT (TCF3 fusion partner)
- YY1 (YY1 transcription factor)
- RUVBL2 (RuvB like AAA ATPase 2)
- RUVBL1 (RuvB like AAA ATPase 1)
- ACTR5 (actin related protein 5)
- ACTR8 (actin related protein 8)
- NFRKB (nuclear factor related to kappaB binding protein)
- UCHL5 (ubiquitin C-terminal hydrolase L5)
- MCRS1 (microspherule protein 1)
- ACTL6A (actin like 6A)
